GO term: regulation of skeletal muscle cell differentiation
Species: Gallus gallus
Database: Gene Ontology annotations
Description: Any process that modulates the frequency, rate or extent of skeletal muscle cell differentiation.
Identifier: GO:2001014
Parent terms: is a regulation of cell differentiation
Regulates: regulates skeletal muscle cell differentiation
Child terms with annotated genes: regulation of skeletal muscle fiber differentiation (2); negative regulation of skeletal muscle cell differentiation (6); positive regulation of skeletal muscle cell differentiation (4)
Aspect: biological process
Evidence codes: IEA electronic annotation

Genes annotated directly (2):
- DDX17 (DEAD-box helicase 17): involved in, IEA
- NR1D2 (nuclear receptor subfamily 1 group D member 2): involved in, IEA

Further genes annotated to more specific terms (9):
EPHB1, GPC1, MEF2C, MSTN, MYOCD, RBM24, SDC4, SIX5, WNT4
